Transcription factor: ZBTB6 (zinc finger and BTB domain containing 6)
Species: Homo sapiens
Database: ChEA3 tissue library, heart
Content: genes co-expressed with the factor in samples of this tissue

Co-expressed genes (300):
MANEA AASDH INTS2 EXOC5 ARHGAP12 NBN ZMYM1 LRRC40 STYX WDR5B ZNF518B DCLRE1A SLC30A6 FOXN2 SOCS4 ARL6 SEPSECS SMAD5 PALS1 WDR35 DCAF17 LIN7C OSBPL8 ETAA1 ZBTB33
ZBTB41 CGGBP1 RNGTT RBM27 ZNF644 RBAK ZNF12 TBC1D12 MAN1A2 ZMYM5 VMA21 BBS10 NUP58 ATP11B ATF2 ZDHHC17 ANGEL2 CMTR2 FBXO28 YOD1 ELMOD2 SELENOI BLTP3B SWT1 CCDC126
PIK3CA EPC2 MAPK8 PIK3R4 ZNF654 TOPORS KIAA1143 ITCH ZCCHC4 AGPS ARMC1 PDIK1L STAG1 LIN54 WDR36 CRNKL1 ZNF501 TMTC3 MAP3K2 KIAA1586 ERI2 ZNF510 PDZD8 GPD2 ICE1
TRAPPC8 ZFYVE9 SACM1L ZBTB24 PRMT3 EXOC8 PPP4R3A STAM2 DESI2 CCNT2 PTAR1 PIGN IBTK DPY19L1 VPS54 GORAB MLH3 COG3 IFT88 MED23 FAM135A GNPDA2 ZNF623 LRP6 NUFIP2
FPGT SIKE1 TPP2 LTN1 TBC1D31 TASOR EFCAB7 TMEM106B MKLN1 STXBP3 GUF1 ALG6 ZFR SNX13 ZNF451 NCBP1 ZW10 SEPTIN10 WAPL ZBED8L SRBD1 SKIC3 PIBF1 DENND4C PWWP2A
EXOC1 PEX13 NOC3L ZSCAN12 ICE2 SPRED1 ESCO1 NEDD1 VCPIP1 PANK3 ZNF480 RCBTB1 FASTKD3 ASTE1 RLF SAXO6 SLC35F5 TNKS ARFGEF1 TMEM184C SLX4IP FBXO34 MSANTD4 ZNF180 MAP3K7
PDS5B CAPN7 POLR2B SMARCAD1 YIPF6 ARMC8 BAG5 TRIM37 TMED8 SLC71A1 AKAP11 GPATCH2 ZNF614 TXNDC16 RAP2A RLIG1 OTUD6B IREB2 SP4 THAP12 MTMR9 RSBN1 THUMPD1 GEN1 ATG4C
STT3B GMFB FNIP1 LMBR1 PMS1 MINDY3 RANBP2 ZHX1 TAF9B SNRNP48 BAG4 MIB1 LRPPRC AHCTF1 ABRAXAS2 KLHL15 SPATA7 TADA1 ZNF776 KLHL9 TRIM23 AGFG1 ZNF507 PIK3C3 CARNMT1
TRPC1 MIER3 TBK1 KRIT1 SCYL3 PJA2 ZNF33A UBA6 ZNF678 ZNF138 APC ZDHHC13 ZNF35 MSL2 WDR48 DCK FEM1B SETX AP5M1 PAN3 MTRF1 KBTBD7 NADK2 ZNF823 TTC27
SENP5 TENT2 GPATCH11 ZNF770 TBL1XR1 RASA2 CASD1 BMPR1A WDR75 AEBP2 ZNF836 LANCL1 UBR1 MORC3 ETNK1 RELCH TRUB1 WDCP HACE1 ATG5 FHIP2A RP11-835E18.4 KLF12 ZFYVE16 RIMOC1
RUFY2 CDKAL1 HAUS6 ZNF615 CENPC ZBTB34 LIN7A MAP4K3 SEPTIN14 GCFC2 AP1AR TNPO1 TRMT11 NAA35 LIFR RNF170 GJA1 NUDT21 SKIL LMBRD2 TBC1D19 VEZT ASNSD1 ZNF606 HECTD1
SF3B1 PKN2 FIGNL1 ZNF443 EIF4B BLZF1 LYSMD3 CEP162 RASSF8 NEK1 IKZF2 RAPGEF6 C1GALT1 IPO7 UBE4A VIRMA CAMSAP2 KLHDC10 TEAD1 USP45 RRP15 ZNF107 CNEP1R1 FCHO2 ATL2
